# miR-876-5p (seed GGAUUUC)

Organism: Homo sapiens
Source: TargetScanHuman 8.0
Method: default predictions from seed matches in 3' UTRs; a lower score predicts stronger repression

Members: hsa-miR-3167 AGGAUUUCAGAAAUACUGGUGU; hsa-miR-876-5p UGGAUUUCUUUGUGAAUCACCA

Cumulative weighted context++ score -0.4 or lower (13):
ATP6V1G3, SSR2, GRK5, ZNF322, FOXA2, HAL, EFHC2, TRAPPC8, EME1, MYL2, KRT20, HUWE1, NXPH4

Score from -0.4 to -0.2 (53):
- AC091801.1
- ARL15 (ARF like GTPase 15)
- BEND4 (BEN domain containing 4)
- BMAL1 (basic helix-loop-helix ARNT like 1)
- CCDC180 (coiled-coil domain containing 180)
- CCDC184 (coiled-coil domain containing 184)
- CHM (CHM Rab escort protein)
- CLLU1 (chronic lymphocytic leukemia up-regulated 1)
- CRISPLD1 (cysteine rich secretory protein LCCL domain containing 1)
- DHRS12 (dehydrogenase/reductase 12)
- EIF1AX (eukaryotic translation initiation factor 1A X-linked)
- FAXC (failed axon connections homolog, metaxin like GST domain containing)
- FBXO3 (F-box protein 3)
- FSAF1 (40S small subunit processome assembly factor 1)
- GLYR1 (glyoxylate reductase 1 homolog)
- GNPDA2 (glucosamine-6-phosphate deaminase 2)
- GRHL1 (grainyhead like transcription factor 1)
- HKDC1 (hexokinase domain containing 1)
- HMGB3 (high mobility group box 3)
- ILRUN (inflammation and lipid regulator with UBA-like and NBR1-like domains)
- KLHL6 (kelch like family member 6)
- LIN54 (lin-54 DREAM MuvB core complex component)
- LPP (LIM domain containing preferred translocation partner in lipoma)
- LYRM7 (LYR motif containing 7)
- M1AP (meiosis 1 associated protein)
- MBNL1 (muscleblind like splicing regulator 1)
- MTF1 (metal regulatory transcription factor 1)
- NAB2 (NGFI-A binding protein 2)
- NEGR1 (neuronal growth regulator 1)
- NEMP1 (nuclear envelope integral membrane protein 1)
- NPTN (neuroplastin)
- ONECUT2 (one cut homeobox 2)
- PAK3 (p21 (RAC1) activated kinase 3)
- PARG (poly(ADP-ribose) glycohydrolase)
- PAX6 (paired box 6)
- PHC1 (polyhomeotic homolog 1)
- PTPRA (protein tyrosine phosphatase receptor type A)
- RAB18 (RAB18, member RAS oncogene family)
- RAI14 (retinoic acid induced 14)
- RNF19B (ring finger protein 19B)
- RNF207 (ring finger protein 207)
- RPS16 (ribosomal protein S16)
- SEMA6A (semaphorin 6A)
- SENP6 (SUMO specific peptidase 6)
- SF3B1 (splicing factor 3b subunit 1)
- SHISA9 (shisa family member 9)
- SLC35A3 (solute carrier family 35 member A3)
- SMARCA1 (SNF2 related chromatin remodeling ATPase 1)
- SNX24 (sorting nexin 24)
- SORCS1 (sortilin related VPS10 domain containing receptor 1)
- TBC1D4 (TBC1 domain family member 4)
- TFAP2A (transcription factor AP-2 alpha)
- WAC (WW domain containing adaptor with coiled-coil)

Score weaker than -0.2, or not scored (253):
ABCG8 ABI2 ACVR2B ADAMTS4 ADARB2 AFAP1L1 AFTPH AGL AGO1 ALG14 ANAPC16 ANGPT2 ANK1 ANKFY1 ANKH ANKRD22 AP5M1 ATF7IP ATXN1 AXIN2 BBX BICD2 BMPR2 BPTF C1QTNF2
C2orf15 C2orf72 C6orf120 C8orf58 CAMK4 CAMKK2 CAND1 CAPZA1 CBFA2T3 CBX8 CCDC149 CCDC39 CDC27 CDCA2 CELF3 CEP19 CEP43 CEP97 CLCN6 CNNM2 COG8 COL9A2 CPN1 CT62 CTC1
CUX2 DBN1 DCX DDI2 DERL2 DGAT1 DNAJB12 DNAJB4 DNAJC24 DNAJC27 DOCK3 DPM1 DRC5 DST DYRK1A EIF5B EN2 ENAH ERC1 FAM162A FAM168B FBXL3 FBXO33 FBXW2 FKBP15
FMN1 FUBP1 G6PC3 GABRB1 GARRE1 GJA9 GLIPR1 GMFG GPBP1 GPR173 GPR63 GPRIN3 GRAMD2A HACE1 HAUS6 HNRNPA0 HNRNPU HOMEZ HOXC13 HS3ST1 HSBP1 IDE IFT70A IFT70B IFT74
IL5RA IL6R IMPG1 IRGQ JARID2 KCNC3 KCNJ6 KCNN3 KCTD20 KDM5A KIF13B KLHDC10 KLHDC8A KPNA4 KPNA6 LDHA LHX9 LINC03040 LIPH LRRC14 LRRC40 MAGI2 MALSU1 MAP4 MED1
MICALL1 MN1 MRPL17 MRPL19 MRPL45 MRRF MTDH MTIF2 MTMR3 MTX3 NAP1L1 NEO1 NIPBL NKAP NLN NPAT NSD1 OGT OSBPL10 PAPOLG PDE3B PDF PDZD2 PEAK1 PER1
PHKA2 PHLDA1 PIK3CB PLEKHM1 PLEKHM3 POLH POU4F1 POU6F1 PPL PPM1L PPP1CB PPP1R12B PTPRD PURA PURB QKI RASAL2 RASSF5 RC3H1 RELCH RFT1 RGS17 RIMKLA RORB RP11-343C2.12
RP11-422N16.3 RRAGD RTKN2 RXRA RYBP S1PR2 SAMD8 SCAI SCARB2 SEC62 SELENON SEPHS1 SESTD1 SFT2D2 SGTB SHB SHC4 SIK2 SLC25A26 SLC25A53 SLC43A2 SLC6A1 SMAD2 SNX11 SOCS4
SOX17 SP2 SPA17 SPATS2 SPATS2L SPPL3 SRGAP1 SRGAP2 STEAP3 STEEP1 STIM2 SUSD1 SYT6 TEAD3 TESK2 TFCP2 TGFBR1 THAP1 TMEM132B TMEM237 TMEM81 TMTC3 TNFAIP8 TNIK TNIP1
TNR TOR1B TSC22D2 TYW5 UFSP2 UNC13A UNC5C UNC5D USP13 VLDLR VTA1 VWDE WDR59 WDR6 WIZ WT1 XKR4 XYLT1 YWHAZ ZC3H15 ZC3H6 ZDHHC21 ZDHHC5 ZFHX2 ZNF24
ZNF445 ZNF451 ZSCAN29
